Organism: Sus scrofa
Source: Gene Ontology annotations
Aspect: biological process
Evidence codes: IBA biological aspect of ancestor; IEA electronic annotation; ISS sequence or structural similarity

Genes annotated directly (6):
- AK1 (adenylate kinase 1): involved in, IEA
- NME4 (NME/NM23 nucleoside diphosphate kinase 4): involved in, IBA
- NME1 (NME/NM23 nucleoside diphosphate kinase 1): involved in, IBA; IEA
- NME2 (NME/NM23 nucleoside diphosphate kinase 2): involved in, ISS; IBA
- AK3 (adenylate kinase 3): involved in, IBA
- NME3 (NME/NM23 nucleoside diphosphate kinase 3): involved in, IBA; IEA

Further genes annotated to more specific terms (50):
A0A287A2B0, A0A287ANB6, A0A287BMJ3, A0A287BN31, A0A287BQK5, A0A4X1VAU5, A0A5G2QF48, A0A8D0RAI5, A0A8W4F7B9, A0A8W4F7J4, A0A8W4FHQ9, A0A8W4FIE7, A0A8W4FN03, ALDOA, ATP5F1A, ATP5F1B, ATP5F1C, ATP5F1D, ATP5MC1, ATP5MC2, ATP5MC3, ATP5ME, ATP5MG, ATP5PB, ATP5PD,
ATP5PF, ATP5PO, ATP6, ATP8, CAD, COX11, CTPS1, CTPS2, F1SMF9, IMPDH1, K7GS22, LDHC, LOC100519871, MIMS2, NME5, NME6, NME7, NME9, NUDT2, SLC25A13, STOML2, TGFB1, UCK1, UCK2, UCKL1

GO term: nucleoside triphosphate biosynthetic process
The chemical reactions and pathways resulting in the formation of a nucleoside triphosphate, a compound consisting of a nucleobase linked to a deoxyribose or ribose sugar esterified with triphosphate on the sugar.
Identifier: GO:0009142
Synonyms: nucleoside triphosphate anabolism; nucleoside triphosphate biosynthesis; nucleoside triphosphate formation; nucleoside triphosphate synthesis
Parent terms: is a biosynthetic process; is a nucleoside triphosphate metabolic process
Child terms with annotated genes: GTP biosynthetic process (10); UTP biosynthetic process (9); CTP biosynthetic process (15); ATP biosynthetic process (38); ITP biosynthetic process (1)
